Organism: Caenorhabditis elegans
Source: Gene Ontology annotations
Aspect: molecular function
Evidence codes: IBA biological aspect of ancestor; IDA direct assay; IEA electronic annotation

Genes annotated directly (8):
- akt-1 (Serine/threonine-protein kinase akt-1): enables, IDA PMID:25383666; IEA
- akt-2 (Serine/threonine-protein kinase akt-2): enables, IDA PMID:25383666; IEA
- ced-12 (Cell death abnormality protein 12): enables, IDA PMID:21490059
- cnt-1 (ANK_REP_REGION domain-containing protein;Arf-GAP with coiled-coil, ANK repeat and PH domain-containing protein 2;Truncated cnt-1): enables, IDA PMID:25383666
- F23H11.4 (Rho-GAP domain-containing protein): enables, IEA; IBA
- lst-4 (PX domain-containing protein;Sorting nexin lst-4): enables, IDA PMID:21148288
- sgk-1 (Serine/threonine-protein kinase sgk-1): enables, IDA PMID:25383666
- snx-1 (PX domain-containing protein): enables, IDA PMID:21148288

GO term: phosphatidylinositol-3,4,5-trisphosphate binding
Binding to phosphatidylinositol-3,4,5-trisphosphate, a derivative of phosphatidylinositol in which the inositol ring is phosphorylated at the 3', 4' and 5' positions.
Identifier: GO:0005547
Synonyms: PIP3 binding
Parent terms: is a anion binding; is a phosphatidylinositol phosphate binding
